GPC4
Homo sapiens, Harmonizome dataset Pathway Commons Protein-Protein Interactions

glypican 4. Cell surface heparan sulfate proteoglycans are composed of a membrane-associated protein core substituted with a variable number of heparan sulfate chains. Members of the glypican-related integral membrane proteoglycan family (GRIPS) contain a core protein anchored to the cytoplasmic membrane via a glycosyl phosphatidylinositol linkage. These proteins may play a role in the control of cell division and growth regulation. The GPC4 gene is adjacent to the 3' end of GPC3 and may also play a role in Simpson-Golabi-Behmel syndrome. [provided by RefSeq, Jul 2008] (NCBI Entrez Gene Database, 2239)

Link: http://www.ncbi.nlm.nih.gov/gene/2239
Set type: interacting protein
Association: protein-protein associations from low-throughput or high-throughput protein-protein interaction data
Measurement: association by data aggregation

Genes (772):
ABHD10, ABHD17A, ACACA, ACP5, ACTB, ACTBL2, AGO1, AGO3, AHCY, AIFM1, ALB, ALDH3A2, ALDOA, ALYREF, AMPD1, ANGPT2, ANKAR, ANP32A, ANP32B, ANXA1, ANXA2, ARG1, ARK2N, ARNT, ASPH,
ATG3, ATG4B, ATG7, ATP1A1, ATP1A2, ATP5F1A, ATP5F1B, ATP6V1G2, AUTS2, B3GALT6, B3GAT1, B3GAT2, B3GAT3, B4GALT7, BAG3, BAG4, BCAS2, BCKDHA, BCLAF1, BCR, BLOC1S5, BOLA2, BPNT1, BRD2, BRIX1,
BYSL, C18orf32, C1QBP, C8orf33, CAB39, CAD, CALB1, CALCOCO2, CALM1, CALR, CALU, CAPZA1, CAPZB, CBR3, CBS, CCDC59, CCNC, CCNL1, CCNL2, CCT2, CDC37, CDC45, CDC5L, CDIPT, CDK11A,
CDK11B, CEP290, CEP78, CHCHD2, CHD4, CHEK1, CKB, CKM, CKMT1A, CLPB, CLTC, CLTCL1, CMAS, CNN3, CNTNAP2, COA6, COIL, COL18A1, COX11, COXFA4, CPLX1, CPSF1, CPSF6, CRISPLD2, CRNN,
CSNK2A1, CSNK2A2, CSNK2B, CSTB, CTNND1, CTPS1, CTSA, CUL3, DAP3, DAZAP1, DCAF1, DCAF7, DCD, DDA1, DDAH1, DDB1, DDX1, DDX17, DDX21, DDX24, DDX27, DDX3X, DDX5, DEK, DGAT2L7P,
DHX15, DHX30, DHX57, DHX9, DIP2B, DKC1, DNAAF4, DNAJA1, DNAJC10, DNM1, DPYSL2, DRC4, DSG1, DSP, DTD1, DUT, DYNLL1, ECH1, EEF1A1, EEF1A2, EEF1B2, EEF1G, EEF2, EFCAB14, EFTUD2,
EIF3A, EIF3B, EIF3CL, EIF3E, EIF3F, EIF3H, EIF3I, EIF3J, EIF3M, EIF4A1, EIF4EBP3, EIF5A, EIF6, ELAVL1, EMD, EMILIN3, ENO1, ENO2, ENO3, ENPP1, EPDR1, EPPK1, ERC2, ERH, EWSR1,
EXOC1, EXOC4, EXOSC1, EXOSC10, EXOSC2, EXOSC4, EXOSC9, EXT1, EXT2, FAF1, FAM151B, FAR1, FASN, FAU, FBL, FBRS, FBRSL1, FBXO2, FGF2, FH, FLCN, FLG2, FLNA, FLNC, FNIP1,
FNTA, FSCN1, FTSJ3, FUS, FYCO1, G3BP1, GABARAP, GABARAPL2, GAPDH, GAR1, GDI1, GDI2, GEMIN2, GEMIN4, GFAP, GLA, GLCE, GLG1, GMPPA, GNAI1, GNL3, GPATCH2, GPC6, GRB10, GRSF1,
GRWD1, GSTM1, GSTP1, GTF2I, GTF3C1, GTF3C3, GTPBP4, GUK1, GXYLT1, GYG1, GYS1, GYS2, H1-0, H1-10, H1-2, H1-3, H2AC4, H2AJ, H2AZ2, H2BC13, H2BC15, H2BC21, H4C6, HACD3, HADHA,
HADHB, HAGHL, HAT1, HBA2, HIRIP3, HLA-B, HLA-H, HNRNPA0, HNRNPA1, HNRNPA2B1, HNRNPA3, HNRNPAB, HNRNPC, HNRNPD, HNRNPDL, HNRNPF, HNRNPH1, HNRNPH2, HNRNPH3, HNRNPK, HNRNPL, HNRNPM, HNRNPR, HNRNPU, HP1BP3,
HPRT1, HPSE, HPSE2, HRNR, HS2ST1, HS3ST1, HS3ST2, HS3ST3A1, HS3ST3B1, HS3ST4, HS3ST5, HS3ST6, HS6ST1, HS6ST2, HS6ST3, HSD17B10, HSD17B4, HSDL2, HSP90AA1, HSP90AA2P, HSP90AB1, HSP90B1, HSPA1B, HSPA1L, HSPA4,
HSPA5, HSPA6, HSPA7, HSPA8, HSPA9, HSPB1, HSPD1, HSPE1, HSPH1, IARS1, IGF2BP1, IGF2BP2, IGF2BP3, IGHG1, ILF2, ILF3, INA, IPO5, IQCB1, IQGAP3, ITCH, ITGA11, KBTBD6, KCNH2, KDM1A,
KEAP1, KHSRP, KMT2A, KRT1, KRT10, KRT13, KRT14, KRT16, KRT2, KRT24, KRT33B, KRT4, KRT5, KRT6C, KRT71, KRT73, KRT75, KRT85, KRT9, KYAT3, LAGE3, LARP1, LDHAL6A, LGALS3BP, LGMN,
LLGL1, LOX, LPCAT2, LRP1, LRP10, LRP12, LRP2, LRP8, LRRC15, LSM2, LTN1, LYAR, MAG, MAMDC2, MAP1B, MAPRE1, MARK2, MATR3, MCM3, MDH1, MDH2, MICU1, MICU2, MIF, MOV10,
MPP2, MRPL12, MRPL16, MRPL17, MRPL38, MRPS22, MRPS23, MRPS28, MRPS35, MRPS9, MSH6, MSR1, MTDH, MTHFD1, MTREX, MYBBP1A, MYH10, MYH9, MYL12A, MYO1C, NAP1L1, NASP, NBR1, NCOA7, NDST1,
NDST2, NDST3, NDST4, NDUFA5, NDUFS2, NEDD4, NEFM, NEK9, NIP7, NIPSNAP1, NIPSNAP2, NKAP, NKAPD1, NKRF, NOLC1, NOP2, NPM1, NQO2, NRP1, NSMAF, NSUN4, NUCLEOLIN, NUDT1, NUDT16L1, NUDT21,
NUDT3, NUP188, NUP210, NUP88, NXF1, OBSL1, OSBPL8, OXCT1, PABPC1, PABPC4, PAFAH1B1, PARS2, PCBD1, PCBP1, PCGF3, PCGF5, PCP4, PCP4L1, PDHB, PDIA6, PDXK, PEA15, PEBP1, PFDN2, PFN1,
PGAM1, PGD, PGGT1B, PGK1, PIP4K2A, PIP4K2B, PIP4K2C, PLEC, PLOD1, PLRG1, PNN, POFUT2, POLDIP2, POLR1A, POLR2C, POLR2H, PPA1, PPIA, PPP1CA, PPP1CB, PPP1CC, PPP2CA, PPP2R1A, PPP2R2B, PPP3R1,
PRDX1, PRDX2, PRDX3, PRDX4, PRH2, PRKAA1, PRKAG1, PRKCI, PRKCZ, PRKDC, PRMT1, PRPF19, PRPF6, PRPF8, PRRC2C, PSMA1, PSMA2, PSMA3, PSMA4, PSMA5, PSMA6, PSMA7, PSMB1, PSMB2, PSMB3,
PSMB5, PSMB6, PSMB7, PSMC4, PSME3, PTBP1, PTPN11, PUF60, PWP1, QDPR, RAB14, RAB1A, RAB35, RAB3C, RAB3GAP2, RACK1, RAD54L2, RANBP6, RB1CC1, RBBP4, RBM14, RBM28, RBM39, RBMXL2, RCBTB1,
RCN2, RFC5, RING1, RNF111, RNF2, RNH1, RNMT, RO60, RPF2, RPL10, RPL10A, RPL10L, RPL11, RPL12, RPL13, RPL14, RPL15, RPL18, RPL18A, RPL19, RPL21, RPL22, RPL23, RPL23A, RPL24,
RPL26L1, RPL27, RPL27A, RPL28, RPL29, RPL3, RPL30, RPL31, RPL32, RPL36, RPL37A, RPL4, RPL5, RPL6, RPL7, RPL7A, RPL7L1, RPL8, RPLP0, RPLP1, RPLP2, RPS10, RPS11, RPS12, RPS13,
RPS14, RPS15A, RPS16, RPS17, RPS18, RPS19, RPS2, RPS20, RPS23, RPS24, RPS25, RPS27L, RPS3, RPS4X, RPS5, RPS6, RPS7, RPS8, RPS9, RPSA, RRBP1, RRP1, RRP1B, RRS1, RSL1D1,
RTCB, RTRAF, RYBP, S100A8, SAP18, SAP30BP, SARS2, SART3, SAV1, SDAD1, SDC2, SDHA, SDHB, SEC16A, SEC23A, SEC23B, SEC24A, SEC24B, SEC24C, SERBP1, SERPINH1, SET, SF3B1, SF3B3, SFPQ,
SGPL1, SH3BGRL2, SKIC3, SKIC8, SKP1, SLC25A3, SLC25A4, SLC25A5, SLC25A6, SLC5A3, SLK, SMAD6, SMARCB1, SMN2, SMURF2, SNRNP200, SNRNP70, SNRPA, SNRPB, SNRPC, SNRPD1, SNRPD2, SNRPD3, SNRPE, SNRPG,
SOX2, SPATA24, SPTAN1, SQOR, SQSTM1, SRRM1, SRRM2, SRSF1, SRSF10, SRSF3, SRSF5, SRSF7, SSB, SSBP1, SSR4, STBD1, STK3, STK4, STXBP1, SUPT4H1, SVOPL, SYN2, SYNCRIP, TAF15, TBC1D15,
TCEAL1, TCEAL2, TCOF1, TCP1, TEFM, TEX10, TFG, THBS1, THOC6, THRAP3, TIA1, TIAL1, TICAM2, TIMM50, TMED1, TMED10, TMED2, TMED7, TMED9, TMEM160, TMLHE, TMX1, TNRC6B, TOP1, TPI1,
TRA2A, TRAP1, TRIM11, TRIM21, TRMT61B, TSLIG3A, TSR1, TSR2, TUBA1A, TUBA1B, TUBA1C, TUBA4A, TUBA4B, TUBB, TUBB1, TUBB2A, TUBB3, TUBB4B, TUBB6, TUBB8, TUFM, TWF2, TWNK, TXN, U2AF1,
U2AF2, U2SURP, UBA52, UBB, UBE2K, UBE2O, UBE2V1, UBE3B, UBR4, UBR5, UCHL1, UNC80, USP11, USP34, USP7, USP9X, VAMP2, VIM, WBP2, WDFY3, WDR5, WDR77, WDR82, WWP1, WWP2,
XPOT, XRCC5, XRCC6, XRN2, YAE1, YAF2, YBEY, YBX1, YBX3, YME1L1, YTHDC2, YTHDF2, YWHAB, YWHAE, YWHAQ, YWHAZ, ZC3H18, ZC3H4, ZC3HAV1L, ZNF510, ZNF687, ZRANB2
